Organism: Homo sapiens
Source: Harmonizome dataset DGIdb Drug Targets 2026
Set type: drug
Association: protein-drug associations by data aggregation and curation
Measurement: association by data aggregation

Genes (10):
PIEZO2 TRPM6 TRPV5 TRPV2 RYR3 RYR2 PIEZO1 KCNK9 RYR1 TRPV1

Gene set: RUTHENIUM RED
A ruthenium coordination entity that has formula H42N14O2Ru3.6Cl. (Chemical Entities of Biological Interest Ontology, CHEBI_34956)
Link: https://dgidb.org/results?searchType=drug&searchTerms=RUTHENIUM RED
